PMC7027223-12920 2020 672 MOESM1 ESM.docx-4-DOWN-REGULATED 3
Homo sapiens, Enrichr library Rummagene signatures

Study: PMC7027223
Set type: gene sets mined from supplementary tables of open-access papers
Resource: https://rummagene.com/

Labelled down (16):
- ADGRG1 (adhesion G protein-coupled receptor G1)
- CX3CR1 (C-X3-C motif chemokine receptor 1)
- EOMES (eomesodermin)
- FCER1A (Fc epsilon receptor Ia)
- GZMB (granzyme B)
- GZMH (granzyme H)
- IFI44L (interferon induced protein 44 like)
- IFIT1 (interferon induced protein with tetratricopeptide repeats 1)
- IFIT1B (interferon induced protein with tetratricopeptide repeats 1B)
- IFIT3 (interferon induced protein with tetratricopeptide repeats 3)
- ISG15 (ISG15 ubiquitin like modifier)
- KLRD1 (killer cell lectin like receptor D1)
- KLRG1 (killer cell lectin like receptor G1)
- MT1X (metallothionein 1X)
- MT2A (metallothionein 2A)
- S1PR5 (sphingosine-1-phosphate receptor 5)
